Gene list: isoformspecific
Species: Homo sapiens
Database: Harmonizome dataset GeneRIF Biological Term Annotations
Set type: biological term
Association: gene-biological term associations from literature-supported statements describing functions of genes
Measurement: association by literature curation

Genes (101):
NOXA1, DTNBP1, GOPC, UGT1A10, BRF1, FMO4, CAV1, PDE4D, YWHAZ, VAV2, ZNF224, YWHAQ, MUC5B, TOP2B, MC1R, SCN5A, FBXW7, SHC1, MIR155, PPP1CA, CD109, UGT1A9, SH3PXD2A, ANOS1, IKZF3,
HSPA1A, LAMA4, PPARGC1A, CBX3, PRKCE, UGT1A1, SPRY4, GPLD1, UGT1A7, LAMA5, ESR2, WT1, PLD1, CSNK2A2, CACNA1A, SIM2, PTGS2, PIP5K1B, NUMB, NMNAT1, NPSR1, APOE, CARM1, SPRY2, GOLGA3,
HNF1A, PGR, PRKD2, PRKAA2, MAPT, NMNAT2, PTGS1, CBX1, ARID4A, YWHAG, CSNK2A1, AGTR1, PRKCD, PRKCA, TNS1, AKT1, SEPTIN9, PLEC, THRA, GPR17, NMNAT3, PDLIM5, TBXA2R, CAMKK2, VAV3,
HNF4A, PRKCB, PTEN, APP, PRKCZ, DNMT1, PRKG1, TOP2A, GSK3B, HNF1B, CASP2, UGT1A6, SOS1, HIF1A, THRB, MUC5AC, ARAF, AKT2, ESR1, LAMA1, SPRY3, ITIH4, CYP3A4, SPRY1, MEST,
HNRNPD
